L-glutamine transport
Danio rerio, Gene Ontology annotations

The directed movement of glutamine, 2-amino-4-carbamoylbutanoic acid, into, out of or within a cell, or between cells, by means of some agent such as a transporter or pore.

Identifier: GO:0006868
Parent terms: is a neutral amino acid transport; is a L-amino acid transport
Child terms with annotated genes: L-glutamine import across plasma membrane (1)
Aspect: biological process
Evidence codes: IBA biological aspect of ancestor; ISS sequence or structural similarity

Genes annotated directly (5):
- slc38a2 (solute carrier family 38 member 2): involved in, IBA
- slc38a5a (solute carrier family 38 member 5a): involved in, IBA
- slc38a6 (solute carrier family 38 member 6): involved in, IBA
- slc38a7 (solute carrier family 38 member 7): involved in, ISS
- slc38a9 (solute carrier family 38 member 9): involved in, ISS
